Organism: Homo sapiens
Source: miEAA, GO Annotations indirect mature

microRNAs (13):
- hsa-miR-149-5p
- hsa-miR-155-5p
- hsa-miR-192-5p
- hsa-miR-215-5p
- hsa-miR-26b-5p
- hsa-miR-329-3p
- hsa-miR-331-3p
- hsa-miR-362-3p
- hsa-miR-370-5p
- hsa-miR-3941
- hsa-miR-5195-5p
- hsa-miR-603
- hsa-miR-8485

microRNA set: inner mitochondrial membrane protein complex (GO:0098800)
